Gene list: GOBP_REGULATION_OF_ICOSANOID_SECRETION
Species: Homo sapiens
Database: MSigDB 2026.2.Hs, GO biological process
Description: regulation of icosanoid secretion
Exact source: GO:0032303

Members (15):
- NTSR1 (neurotensin receptor 1)
- CYP4F2 (cytochrome P450 family 4 subfamily F member 2)
- TNFRSF11A (TNF receptor superfamily member 11a)
- PLA2R1 (phospholipase A2 receptor 1)
- OXT (oxytocin/neurophysin I prepropeptide)
- IL1B (interleukin 1 beta)
- SYK (spleen associated tyrosine kinase)
- P2RX4 (purinergic receptor P2X 4)
- MIF (macrophage migration inhibitory factor)
- TNFSF11 (TNF superfamily member 11)
- PLA2G10 (phospholipase A2 group X)
- CYP4A11 (cytochrome P450 family 4 subfamily A member 11)
- AVPR1B (arginine vasopressin receptor 1B)
- ACSL4 (acyl-CoA synthetase long chain family member 4)
- EDN1 (endothelin 1)
